Organism: Homo sapiens
Source: Gene Ontology annotations
Aspect: biological process
Evidence codes: IEA electronic annotation; IMP mutant phenotype

Genes annotated directly (2):
- ACKR3 (atypical chemokine receptor 3): involved in, IEA
- FBXO5 (F-box protein 5): involved in, IMP PMID:29850565

GO term: positive regulation of mesenchymal stem cell migration
Any process that activates or increases the frequency, rate or extent of mesenchymal stem cell migration.
Identifier: GO:1905322
Synonyms: up regulation of mesenchymal stem cell migration; up-regulation of mesenchymal stem cell migration; upregulation of mesenchymal stem cell migration
Parent terms: is a positive regulation of cell migration; is a regulation of mesenchymal stem cell migration
Regulates: positively regulates mesenchymal stem cell migration
